# atpase activity, coupled

Organism: Homo sapiens
Source: Harmonizome dataset GO Molecular Function Annotations 2015
Set type: molecular function

Catalysis of the reaction: ATP + H2O = ADP + phosphate; this reaction directly drives some other reaction, for example ion transport across a membrane. (Gene Ontology, GO_0042623)

Genes (262):
ABCA1 ABCA10 ABCA12 ABCA13 ABCA2 ABCA3 ABCA4 ABCA5 ABCA6 ABCA7 ABCA8 ABCA9 ABCB1 ABCB10 ABCB11 ABCB4 ABCB5 ABCB6 ABCB7 ABCB8 ABCB9 ABCC1 ABCC10 ABCC11 ABCC12
ABCC2 ABCC3 ABCC4 ABCC5 ABCC6 ABCC8 ABCC9 ABCD1 ABCD2 ABCD3 ABCD4 ABCG1 ABCG2 ANXA1 ASCC3 ATAD1 ATP10A ATP10B ATP10D ATP11A ATP11B ATP11C ATP12A ATP1A1 ATP1A2
ATP1A3 ATP1A4 ATP1B1 ATP1B2 ATP1B3 ATP2A1 ATP2A2 ATP2A3 ATP2B1 ATP2B2 ATP2B3 ATP2B4 ATP2C1 ATP2C2 ATP4A ATP4B ATP5F1A ATP5F1B ATP5F1C ATP5F1D ATP5F1E ATP5PB ATP5PO ATP6AP1 ATP6AP1L
ATP6V0A1 ATP6V0A2 ATP6V0A4 ATP6V0C ATP6V0D1 ATP6V0E1 ATP6V0E2 ATP6V1A ATP6V1B2 ATP6V1C1 ATP6V1C2 ATP6V1D ATP6V1E1 ATP6V1E2 ATP6V1F ATP6V1G1 ATP6V1G2 ATP6V1G3 ATP6V1H ATP7A ATP7B ATP8A1 ATP8A2 ATP8B1 ATP8B2
ATP8B3 ATP8B4 ATP9A ATP9B ATRX BLM BPTF BRIP1 CCNH CCT8 CDK7 CFTR CHD1 CHD1L CHD2 CHD3 CHD4 CHD5 CHD6 CHD8 CLPX CRBN DDX1 DDX11 DDX17
DDX18 DDX20 DDX21 DDX23 DDX25 DDX39B DDX3X DDX43 DDX5 DDX54 DDX56 DHX15 DHX16 DHX29 DHX30 DHX32 DHX33 DHX34 DHX35 DHX36 DHX37 DHX38 DHX40 DHX57 DHX8
DHX9 DMC1 DNA2 DQX1 DSCC1 EIF4A3 ERCC2 ERCC3 ERCC6 ERCC6L2 ERCC8 FBH1 FIGN FIGNL1 FXYD2 G3BP1 GTF2F2 GTF2H1 GTF2H3 GTF2H4 HELB HSPA6 HSPA8 IGHMBP2 KATNA1
KATNAL1 KATNAL2 KATNB1 KIF18A LONP1 LONP2 LONRF1 LONRF2 LONRF3 MCM4 MCM6 MCM7 MNAT1 MOV10L1 MRE11 MSH2 MSH3 MSH4 MSH5 MSH6 MYH10 MYH14 MYH3 MYH6 MYH7
MYH9 MYL6 MYO10 MYO1C MYO1D MYO1E MYO3A MYO7A MYO9B NBN NSF PCYOX1 PEX1 PEX6 PIF1 POLQ RAD50 RAD51 RAD51B RAD51C RAD51D RAD54B RALBP1 RBBP4 RECQL
RECQL4 RECQL5 RFC1 RFC2 RFC3 RFC4 RFC5 RTEL1 RUVBL2 SKIC2 SMARCA1 SMARCA2 SMARCA4 SMARCAL1 SNRNP200 SPAST SUPV3L1 TAP1 TAP2 TAPBP TCIRG1 TDRD9 TNNT3 TOP1 TOP1MT
TOP2A TOP2B TTF2 UPF1 VPS4A VPS4B WRN XRCC2 XRCC3 XRCC5 XRCC6 YTHDC2

Link: http://amigo.geneontology.org/amigo/term/GO:0042623
